# ZAPA

Organism: Homo sapiens
Source: Harmonizome dataset DGIdb Drug Targets 2026
Set type: drug
Association: protein-drug associations by data aggregation and curation
Measurement: association by data aggregation

Genes (7):
HPGD ALDH1A1 HSD17B10 CYP2C9 MAPT VDR EHMT2

Link: https://dgidb.org/results?searchType=drug&searchTerms=ZAPA
